# Simple Pulmonary Eosinophilia

Organism: Homo sapiens
Source: DisGeNET, all sources
Class: Disease or Syndrome

Score 0.3 or more (1):
- MYD88 (MYD88 innate immune signal transduction adaptor)

Score below 0.1, mostly text-mined (10):
- CEL (carboxyl ester lipase)
- SLC27A5 (solute carrier family 27 member 5)
- PARP9 (poly(ADP-ribose) polymerase family member 9)
- ALB (albumin)
- CCR3 (C-C motif chemokine receptor 3)
- CCL13 (C-C motif chemokine ligand 13)
- CCL24 (C-C motif chemokine ligand 24)
- POSTN (periostin)
- DOCK8 (dedicator of cytokinesis 8)
- IL33 (interleukin 33)

UMLS: C0242459
